# retinitis pigmentosa 32

Organism: Danio rerio
Source: Alliance of Genome Resources disease annotations
Evidence codes: IEA electronic annotation

A retinitis pigmentosa that has material basis inhomozygous mutation in the CLCC1 gene on chromosome 1p13.

Associated genes (1):
- clcc1 (chloride channel CLIC like 1): implicated via orthology, IEA based on CLCC1 (Hsa)

Identifier: DOID:0110355
Synonyms: RP32
Parent terms: is a retinitis pigmentosa
